Organism: Homo sapiens
Source: Harmonizome dataset COMPARTMENTS Text-mining Protein Localization Evidence Scores
Set type: cellular component
Association: protein-cellular component associations from automated text-mining of biomedical literature
Measurement: association by text-mining

Genes (127):
SUN1, SYNE1, SYNE3, LBR, EMD, PLA2G4D, BRI3BP, LTC4S, LEMD3, ALOX5, MAN2A2, DNAJB14, TMEM109, SCYL2, GGA2, UGT2B28, TXNDC12, DNAJB12, UPF3B, PUS3, ITPR3, PLA2G4C, HEPACAM, ALOX5AP, LMNA,
TM7SF2, YBX2, TRAPPC2, PI4K2A, B3GAT2, NUP107, SLCO2A1, PITPNB, CBLIF, PITPNA, PLA2G5, NUP35, ANXA11, RAF1, COTL1, ITPR1, PLA2G4A, MAN2A1, SIL1, DHCR7, TOR1A, SLC37A4, DBNL, SLC35A2, UGT2B7,
KIF5B, RPN2, RTN4, NUP155, ARL2, RPS6KB2, TACSTD2, DNAH8, AHCTF1, INS, ANXA7, UBE2G1, NUP93, RTN1, FHOD1, EIF4A3, KRAS, SULT2B1, REEP5, FTL, BLNK, SEC62, FTH1, LRPPRC, MGST1,
HMOX2, PDPN, CAMK2A, RAB3B, PLA2G1B, NUP133, RAP1GAP, ASPSCR1, LTB4R, SNCB, MKNK1, SNCG, UBE2G2, GGA1, KLRC3, XPNPEP1, UPF1, RHOQ, USE1, PLCG1, GSTA3, WNK1, GSTA4, GSTA2, GSTA1,
MACF1, LPO, THRSP, SCAP, DST, CYP2E1, RRM2, UGT1A3, ARHGEF7, UGT1A6, OSBP, HAND1, UGT1A7, UGT1A10, UGT1A4, HSPB1, UGT1A5, UGT1A8, ANXA2, YKT6, CD2, UGT1A9, RPH3A, WARS1, MVP,
STX3, CCR3

Set: nuclear outer membrane
The outer, i.e. cytoplasm-facing, lipid bilayer of the nuclear envelope; continuous with the endoplasmic reticulum of the cell and sometimes studded with ribosomes. (Gene Ontology, GO_0005640)
